Organism: Homo sapiens
Source: DisGeNET, all sources
Class: Mental or Behavioral Dysfunction

Score 0.1 to 0.3 (128):
- MAOA (monoamine oxidase A)
- EEF1A2 (eukaryotic translation elongation factor 1 alpha 2)
- DHDDS (dehydrodolichyl diphosphate synthase subunit)
- GRIK2 (glutamate ionotropic receptor kainate type subunit 2)
- SLC6A1 (solute carrier family 6 member 1)
- SNCA (synuclein alpha)
- SYT1 (synaptotagmin 1)
- AARS1 (alanyl-tRNA synthetase 1)
- AMT (aminomethyltransferase)
- ATP6V1A (ATPase H+ transporting V1 subunit A)
- CACNA1A (calcium voltage-gated channel subunit alpha1 A)
- CACNA1B (calcium voltage-gated channel subunit alpha1 B)
- CHD2 (chromodomain helicase DNA binding protein 2)
- CLTC (clathrin heavy chain)
- COMT (catechol-O-methyltransferase)
- CREBBP (CREB binding lysine acetyltransferase)
- DNM1 (dynamin 1)
- DNMT1 (DNA methyltransferase 1)
- DRD2 (dopamine receptor D2)
- DRD4 (dopamine receptor D4)
- EIF4G1 (eukaryotic translation initiation factor 4 gamma 1)
- EP300 (EP300 lysine acetyltransferase)
- FGF12 (fibroblast growth factor 12)
- AFF2 (ALF transcription elongation factor 2)
- GABRB2 (gamma-aminobutyric acid type A receptor subunit beta2)
- GABRG2 (gamma-aminobutyric acid type A receptor subunit gamma2)
- GBA1 (glucosylceramidase beta 1)
- GCSH (glycine cleavage system protein H)
- GLDC (glycine decarboxylase)
- GRIN2D (glutamate ionotropic receptor NMDA type subunit 2D)
- HIVEP2 (HIVEP zinc finger 2)
- HNMT (histamine N-methyltransferase)
- NDST1 (N-deacetylase and N-sulfotransferase 1)
- HTR2A (5-hydroxytryptamine receptor 2A)
- KCNA2 (potassium voltage-gated channel subfamily A member 2)
- KCNB1 (potassium voltage-gated channel subfamily B member 1)
- MAPT (microtubule associated protein tau)
- NOS1 (nitric oxide synthase 1)
- NTRK2 (neurotrophic receptor tyrosine kinase 2)
- PRKN (parkin RBR E3 ubiquitin protein ligase)
- PIGC (phosphatidylinositol glycan anchor biosynthesis class C)
- PODXL (podocalyxin like)
- PPP3CA (protein phosphatase 3 catalytic subunit alpha)
- CLIP1 (CAP-Gly domain containing linker protein 1)
- SARS1 (seryl-tRNA synthetase 1)
- SCN3A (sodium voltage-gated channel alpha subunit 3)
- SCN8A (sodium voltage-gated channel alpha subunit 8)
- ST3GAL3 (ST3 beta-galactoside alpha-2,3-sialyltransferase 3)
- SLC1A2 (solute carrier family 1 member 2)
- SLC6A3 (solute carrier family 6 member 3)
- SLC6A4 (solute carrier family 6 member 4)
- STXBP1 (syntaxin binding protein 1)
- UCHL1 (ubiquitin C-terminal hydrolase L1)
- EZR (ezrin)
- YWHAG (tyrosine 3-monooxygenase/tryptophan 5-monooxygenase activation protein gamma)
- TUSC3 (tumor suppressor candidate 3)
- AP3B2 (adaptor related protein complex 3 subunit beta 2)
- PLA2G6 (phospholipase A2 group VI)
- PRSS12 (serine protease 12)
- CRADD (CARD and death domain containing adaptor protein)
- SYNGAP1 (synaptic Ras GTPase activating protein 1)
- SYNJ1 (synaptojanin 1)
- AIMP1 (aminoacyl tRNA synthetase complex interacting multifunctional protein 1)
- MED23 (mediator complex subunit 23)
- TECR (trans-2,3-enoyl-CoA reductase)
- BAG3 (BAG cochaperone 3)
- DNAJC6 (DnaJ heat shock protein family (Hsp40) member C6)
- WARS2 (tryptophanyl tRNA synthetase 2, mitochondrial)
- RAI1 (retinoic acid induced 1)
- KDM5B (lysine demethylase 5B)
- MAN1B1 (mannosidase alpha class 1B member 1)
- PARK7 (Parkinsonism associated deglycase)
- CNKSR2 (connector enhancer of kinase suppressor of Ras 2)
- TRAK1 (trafficking kinesin protein 1)
- CEP152 (centrosomal protein 152)
- TNIK (TRAF2 and NCK interacting kinase)
- DNAJC13 (DnaJ heat shock protein family (Hsp40) member C13)
- WASHC4 (WASH complex subunit 4)
- SZT2 (SZT2 subunit of KICSTOR complex)
- FRRS1L (ferric chelate reductase 1 like)
- PARS2 (prolyl-tRNA synthetase 2, mitochondrial)
- NECAP1 (NECAP endocytosis associated 1)
- GIGYF2 (GRB10 interacting GYF protein 2)
- CYFIP2 (cytoplasmic FMR1 interacting protein 2)
- HTRA2 (HtrA serine peptidase 2)
- DCPS (decapping enzyme, scavenger)
- SLC45A1 (solute carrier family 45 member 1)
- CRBN (cereblon)
- RSRC1 (arginine and serine rich coiled-coil 1)
- ACTL6B (actin like 6B)
- WWOX (WW domain containing oxidoreductase)
- MAGEL2 (MAGE family member L2)
- VPS13C (vacuolar protein sorting 13 homolog C)
- CC2D1A (coiled-coil and C2 domain containing 1A)
- NSUN2 (NOP2/Sun RNA methyltransferase 2)
- PHIP (PHIP subunit of CUL4-Ring ligase complex)
- LINS1 (lines homolog 1)
- VPS35 (VPS35 retromer complex component)
- FMN2 (formin 2)
- KNL1 (kinetochore scaffold 1)
- FERRY3 (FERRY endosomal RAB5 effector complex subunit 3)
- PCDH19 (protocadherin 19)
- ARV1 (ARV1 fatty acid homeostasis modulator)
- PINK1 (PTEN induced kinase 1)
- MBOAT7 (membrane bound acylglycerophosphatidylinositol O-acyltransferase MBOAT7)
- FBXO31 (F-box protein 31)
- UBA5 (ubiquitin like modifier activating enzyme 5)
- ZC3H14 (zinc finger CCCH-type containing 14)
- PANK2 (pantothenate kinase 2)
- PGAP1 (post-GPI attachment to proteins inositol deacylase 1)
- EDC3 (enhancer of mRNA decapping 3)
- NAA15 (N-alpha-acetyltransferase 15, NatA auxiliary subunit)
- FUZ (fuzzy planar cell polarity protein)
- LMAN2L (lectin, mannose binding 2 like)
- VANGL1 (VANGL planar cell polarity protein 1)
- MED25 (mediator complex subunit 25)
- C19orf12 (chromosome 19 open reading frame 12)
- TRAPPC9 (trafficking protein particle complex subunit 9)
- NUS1 (NUS1 dehydrodolichyl diphosphate synthase subunit)
- LRRK2 (leucine rich repeat kinase 2)
- METTL23 (methyltransferase 23, arginine)
- PTCHD1 (patched domain containing 1)
- B3GALNT2 (beta-1,3-N-acetylgalactosaminyltransferase 2)
- KANSL1 (KAT8 regulatory NSL complex subunit 1)
- SLC13A5 (solute carrier family 13 member 5)
- WDR62 (WD repeat domain 62)
- TMEM240 (transmembrane protein 240)
- HCN1 (hyperpolarization activated cyclic nucleotide gated potassium channel 1)

Score below 0.1, mostly text-mined (148):
- HTR2B (5-hydroxytryptamine receptor 2B)
- DRD1 (dopamine receptor D1)
- SNAP25 (synaptosome associated protein 25)
- KCNK15 (potassium two pore domain channel subfamily K member 15)
- NPSR1 (neuropeptide S receptor 1)
- BDNF (brain derived neurotrophic factor)
- GRIN2B (glutamate ionotropic receptor NMDA type subunit 2B)
- LRP2 (LDL receptor related protein 2)
- MCF2L (MCF.2 cell line derived transforming sequence like)
- TPH2 (tryptophan hydroxylase 2)
- ADRA2A (adrenoceptor alpha 2A)
- CNR1 (cannabinoid receptor 1)
- DRD3 (dopamine receptor D3)
- NR3C1 (nuclear receptor subfamily 3 group C member 1)
- SLC6A2 (solute carrier family 6 member 2)
- ANKK1 (ankyrin repeat and kinase domain containing 1)
- ACACA (acetyl-CoA carboxylase alpha)
- AR (androgen receptor)
- EPHB2 (EPH receptor B2)
- FAAH (fatty acid amide hydrolase)
- HTR1B (5-hydroxytryptamine receptor 1B)
- IMPA1 (inositol monophosphatase 1)
- KRT7 (keratin 7)
- LEP (leptin)
- MAOB (monoamine oxidase B)
- SST (somatostatin)
- TAL1 (TAL bHLH transcription factor 1, erythroid differentiation factor)
- TPH1 (tryptophan hydroxylase 1)
- BRAP (BRCA1 associated protein)
- BMS1 (BMS1 ribosome biogenesis factor)
- SIRPB1 (signal regulatory protein beta 1)
- ADGRL3 (adhesion G protein-coupled receptor L3)
- SCLY (selenocysteine lyase)
- CHPT1 (choline phosphotransferase 1)
- FTO (FTO alpha-ketoglutarate dependent dioxygenase)
- OSR1 (odd-skipped related transcription factor 1)
- TAAR1 (trace amine associated receptor 1)
- LOC110806262
- ACAT1 (acetyl-CoA acetyltransferase 1)
- ACHE (acetylcholinesterase (Yt blood group))
- ANK3 (ankyrin 3)
- ARSD (arylsulfatase D)
- BCHE (butyrylcholinesterase)
- CDH13 (cadherin 13)
- CHAT (choline O-acetyltransferase)
- CHRNA4 (cholinergic receptor nicotinic alpha 4 subunit)
- CREM (cAMP responsive element modulator)
- CRH (corticotropin releasing hormone)
- CSTB (cystatin B)
- CTNNA2 (catenin alpha 2)
- CYP2A6 (cytochrome P450 family 2 subfamily A member 6)
- CYP2D6 (cytochrome P450 family 2 subfamily D member 6 (gene/pseudogene))
- DBH (dopamine beta-hydroxylase)
- ACE (angiotensin I converting enzyme)
- EGR3 (early growth response 3)
- ELK3 (ETS transcription factor ELK3)
- ENO2 (enolase 2)
- EPHB1 (EPH receptor B1)
- F2R (coagulation factor II thrombin receptor)
- FGF9 (fibroblast growth factor 9)
- FKBP5 (FKBP prolyl isomerase 5)
- FOXM1 (forkhead box M1)
- FLNA (filamin A)
- FUT3 (fucosyltransferase 3 (Lewis blood group))
- GABRA2 (gamma-aminobutyric acid type A receptor subunit alpha2)
- GAD1 (glutamate decarboxylase 1)
- GRIN1 (glutamate ionotropic receptor NMDA type subunit 1)
- GRIN2A (glutamate ionotropic receptor NMDA type subunit 2A)
- GRM2 (glutamate metabotropic receptor 2)
- GRM4 (glutamate metabotropic receptor 4)
- HCRT (hypocretin neuropeptide precursor)
- HTR1A (5-hydroxytryptamine receptor 1A)
- IL1A (interleukin 1 alpha)
- IL1B (interleukin 1 beta)
- INSR (insulin receptor)
- INSRR (insulin receptor related receptor)
- LGALS8 (galectin 8)
- LTBP3 (latent transforming growth factor beta binding protein 3)
- MAT1A (methionine adenosyltransferase 1A)
- MCC (MCC regulator of Wnt signaling pathway)
- NF2 (NF2, moesin-ezrin-radixin like (MERLIN) tumor suppressor)
- OPRK1 (opioid receptor kappa 1)
- OPRM1 (opioid receptor mu 1)
- SERPINE1 (serpin family E member 1)
- SERPINB2 (serpin family B member 2)
- PCSK5 (proprotein convertase subtilisin/kexin type 5)
- CFP (complement factor properdin)
- ABCB1 (ATP binding cassette subfamily B member 1)
- PHEX (phosphate regulating endopeptidase X-linked)
- PRKCG (protein kinase C gamma)
- MAPK1 (mitogen-activated protein kinase 1)
- MAPK3 (mitogen-activated protein kinase 3)
- MAP2K5 (mitogen-activated protein kinase kinase 5)
- PRL (prolactin)
- PVALB (parvalbumin)
- REG1A (regenerating family member 1 alpha)
- RELA (RELA proto-oncogene, NF-kB subunit)
- RNH1 (ribonuclease/angiogenin inhibitor 1)
- ATXN7 (ataxin 7)
- CCL2 (C-C motif chemokine ligand 2)
- SMS (spermine synthase)
- TACR1 (tachykinin receptor 1)
- TCN1 (transcobalamin 1)
- TERC (telomerase RNA component)
- TH (tyrosine hydroxylase)
- THAS (thoracoabdominal syndrome)
- THRSP (thyroid hormone responsive)
- TLR4 (toll like receptor 4)
- TNF (tumor necrosis factor)
- VDR (vitamin D receptor)
- TRPV1 (transient receptor potential cation channel subfamily V member 1)
- BSND (barttin CLCNK type accessory subunit beta)
- FGF23 (fibroblast growth factor 23)
- BAS (Beta-adrenergic stimulation, response to)
- NRXN3 (neurexin 3)
- HOMER2 (homer scaffold protein 2)
- GAL3ST1 (galactose-3-O-sulfotransferase 1)
- UST (uronyl 2-sulfotransferase)
- SLC35A1 (solute carrier family 35 member A1)
- C1QL1 (complement C1q like 1)
- CIT (citron rho-interacting serine/threonine kinase)
- TBC1D9 (TBC1 domain family member 9)
- ARL2BP (ARF like GTPase 2 binding protein)
- CALY (calcyon neuron specific vesicular protein)
- GPRC5B (G protein-coupled receptor class C group 5 member B)
- FBLIM1 (filamin binding LIM protein 1)
- CASZ1 (castor zinc finger 1)
- NEIL3 (nei like DNA glycosylase 3)
- AMBRA1 (autophagy and beclin 1 regulator 1)
- ALLC (allantoicase)
- LXN (latexin)
- GOPC (golgi associated PDZ and coiled-coil motif containing)
- GRHL3 (grainyhead like transcription factor 3)
- GORASP1 (golgi reassembly stacking protein 1)
- WNK1 (WNK lysine deficient protein kinase 1)
- GGCT (gamma-glutamylcyclotransferase)
- MICALL2 (MICAL like 2)
- CEP70 (centrosomal protein 70)
- SLC22A12 (solute carrier family 22 member 12)
- RSS
- CADM2 (cell adhesion molecule 2)
- SLC9A9 (solute carrier family 9 member A9)
- MIR140 (microRNA 140)
- MIR641 (microRNA 641)
- STXBP5-AS1 (STXBP5 antisense RNA 1)
- PLIN4 (perilipin 4)
- CST12P (cystatin 12, pseudogene)
- STIN2-VNTR

Disease: Impulsive Behavior
UMLS: C0021125
